Organism: Rattus norvegicus
Source: Rat Genome Database disease ontology annotations
Evidence codes: ISO sequence orthology

Genes annotated directly (1):
- Copb2 (coat protein complex I subunit beta 2): ISO from OMIM; ISO from ClinVar PMID:25741868

Disease: Osteoporosis, Childhood- or Juvenile-Onset, with Developmental Delay
Characterized by evidence of osteopenia or osteoporosis, with recurrent fractures following minor trauma in some patients. Developmental delay is variable. Caused by heterozygous mutation in the COPB2 gene on chromosome 3q23.
Identifier: DOID:9001870
Synonyms: OPDD
Parent terms: is a osteoporosis; is a Developmental Disabilities
